Gene set: KYSE410
Species: Homo sapiens
Database: Harmonizome dataset DepMap CRISPR Gene Dependency
Description: Esophageal Squamous Cell Carcinoma cell line (Cancer Dependency Map)
Link: https://depmap.org/portal/cell_line/ACH-000809
Set type: cell line
Association: gene-cell line associations by sensitivity of cell line to gene knockdown
Measurement: relative cell proliferation

Genes (361):
NOS2, MOGAT2, TMEM123, ADGRL4, OR2A2, MCM9, LYRM9, RGS19, SEC23B, ZNF74, ZNF512B, RTN4R, MCM8, PPP1R1B, TCAP, ZBTB46, PNMT, NEUROD2, PPARG, SAMD10, PIPOX, CARD18, IL17RA, FLOT2, TGFBR2,
PRAMEF4, CASP1, RTL10, ORMDL3, DGCR6L, TANGO2, LCE1D, LRRC3C, NEK8, OR51E2, RIMBP3, ZNF600, OR1J2, CGAS, DHRS13, DGCR6, RXRA, TSSK2, UCKL1, MFAP3, SLC7A6, RAB34, RARG, P2RX6, TXNRD2,
TPD52L2, OR6P1, MAP6, TMEM121B, STMN3, TMEM54, PGAP3, EOLA1, SEMG1, MIEN1, COMT, TRMT2A, GSC2, RUFY1, SEPTIN5, MYNN, GPR179, MARCHF1, TGFBR1, CCT8L2, EPHB6, ERCC1, C22orf39, S100PBP, MMP7,
SEZ6, TRAF4, OR8J3, SAP30, LZTR1, THAP7, TCEAL9, FAM222B, SHLD1, RNH1, STARD3, XCL1, ZDHHC8, ZNF417, ADA2, CLTCL1, SLC25A18, DGCR2, SLC2A4RG, FOXN1, GSDMB, CCNB2, ZCWPW2, UBE2T, MYO18A,
TP63, KTN1, XKR3, PRAME, OR1N1, LGALS9C, GRHL2, LKAAEAR1, OR6K2, ABLIM2, PSG11, ZCCHC7, OR2J3, CSF3, OR5M10, ERBB3, MECOM, MOSPD3, UNC119, ABHD16B, TBX1, OAF, CA13, ASCL4, STAU1,
HSPA13, TCHP, SPRED1, HMGB2, BCL2L13, ATP6V0E1, MACO1, TGIF2LX, POTEF, USP30, PSG6, MED16, ABTB3, FCHO2, PXDNL, ZBTB41, GSDMA, CYP21A2, RFWD3, ATAD3A, CDC50B, ZGPAT, ACSS3, FANCD2, CEP44,
ALPI, ATP1B2, GP1BB, PRDM2, HDHD5, PITPNB, PROCA1, OR8A1, JARID2, FANCI, DYRK2, FOXL2, MRGPRX1, OR2A25, MARCHF6, UBE2E2, GSAP, C19orf38, TENT4B, SCARF2, LGALS9B, LIPN, LGALS2, CCDC97, ANKRD28,
UBE2U, KIF15, IREB2, OR10H2, DCLRE1C, FAM222A, NPBWR2, PRAMEF20, ALOX5AP, SEMA5B, CBX3, AP3D1, TREML4, ERCC4, OR10H1, LRG1, ALDH9A1, ERBB2, GTSE1, LGALS9, PARL, RASA4B, PRAMEF12, SERPIND1, TMSB15A,
OR4D11, TUBA8, LDLRAD2, NKTR, KLHL22, CNTNAP3, LIN9, TMEM59, NETO2, OR10G7, ZNF284, PDGFA, PRAMEF14, ALDOC, NSUN5, HROB, FKBP10, WFDC10A, ZNF19, HLA-DPB1, LRRC49, UAP1, ATL1, OR4A5, PSG4,
SUPT3H, TCEA2, GRK2, PATL1, FOXK1, TULP2, HIKESHI, OLA1, IFNA1, MRGPRX3, MUC20, GPRC5C, OR52K2, SLC7A4, LRRC14, KRTAP4-8, RAD52, TP53BP1, FTO, ZNF587, JKAMP, REXO2, MTO1, JTB, CCR1,
PRELID2, MAN1B1, TIMM17A, HOXB4, PCMTD1, FKBP5, DAAM1, OVOL1, FANCL, OR2T12, ELN, CLDN5, VMA21, TMEM201, HDLBP, ZC2HC1B, ARVCF, ECT2L, SERPINA5, SLF1, AGAP9, KRTAP5-5, PITHD1, ZFP41, APOBEC3C,
COQ10A, MPHOSPH6, PSG8, CARD16, C22orf31, OR2T5, TMT1A, TNS3, TCN1, CALD1, OR11H4, MED13, CCL3, NTF4, DDAH1, SLC25A1, HAGH, LIME1, OR2A5, MTUS1, DEFB126, REC114, MAST2, RBMS2, CFC1,
GABRA4, HPR, OR2A14, TFAP4, GTPBP10, EPC1, FGFR1OP2, ABCB11, FBXO28, PPM1N, MLF1, IRF2BP2, GFRA2, DNAJC16, PTDSS1, DIS3L, WNT6, H2BC14, KRT6C, PRODH, TRMU, RANBP10, GMFB, SYNCRIP, FAM185A,
DNAL1, GPR32, EGR3, ABLIM3, IQGAP1, JAZF1, CDK3, H4C13, LPXN, SSH1, PROSER1, SSR2, MED23, UBXN10, SLC33A1, SPAG9, ZNF425, BIRC6, XIRP2, DNAI1, OR4M1, FAM114A2, IQGAP3, OR4K2, HSD17B12,
IRGC, LIFR, DIP2B, UTP14A, VPS26A, ZCCHC3, ZNF562, TGFBR3, ZNF789, SCRIB, PRR16
